Organism: Mus musculus
Source: miEAA, miRWalk GO mature

microRNAs (2):
mmu-miR-17-5p, mmu-miR-301b-3p

microRNA set: GO0016075 rrna catabolic process
